GO term: negative chemotaxis
Species: Homo sapiens
Database: Gene Ontology annotations
Description: The directed movement of a motile cell or organism towards a lower concentration of a chemical.
Identifier: GO:0050919
Synonyms: chemoaversion; chemorepulsion
Parent terms: is a chemotaxis
Child terms with annotated genes: chemorepulsion involved in postnatal olfactory bulb interneuron migration (2); chemorepulsion of axon (5)
Aspect: biological process
Evidence codes: IBA biological aspect of ancestor; IDA direct assay; IEA electronic annotation; IMP mutant phenotype; ISS sequence or structural similarity

Genes annotated directly (9):
- APOA1 (apolipoprotein A1): involved in, IDA PMID:23726972
- EPHA7 (EPH receptor A7): involved in, ISS
- ITGAV (integrin subunit alpha V): involved in, IMP (occurs in smooth muscle cell) PMID:23726972
- ITGB3 (integrin subunit beta 3): involved in, IMP (occurs in smooth muscle cell) PMID:23726972
- PDGFA (platelet derived growth factor subunit A): involved in, IDA PMID:9409235
- RHOA (ras homolog family member A): involved in, IMP (occurs in smooth muscle cell) PMID:23726972
- SLIT1 (slit guidance ligand 1): involved in, IDA PMID:11748139; IBA; IEA
- SLIT2 (slit guidance ligand 2): involved in, IDA PMID:11748139; IMP PMID:19005219; IBA; IEA
- SLIT3 (slit guidance ligand 3): involved in, IDA PMID:11748139; IBA; IEA

Genes annotated directly: involved in, IBA (15):
SEMA3C, SEMA3D, LGR6, SEMA3E, SEMA4F, SEMA4D, SEMA3F, SEMA3G, SEMA7A, SEMA3A, SEMA4A, SEMA4B, SEMA4C, SEMA4G, SEMA3B

Genes annotated directly: involved in, IEA (14):
- SEMA5A (semaphorin 5A)
- NRG3 (neuregulin 3)
- EFNA5 (ephrin A5)
- SEMA6A (semaphorin 6A)
- SEMA6B (semaphorin 6B)
- SEMA5B (semaphorin 5B)
- FLRT3 (fibronectin leucine rich transmembrane protein 3)
- FLRT2 (fibronectin leucine rich transmembrane protein 2)
- PLXNA4 (plexin A4)
- SEMA6C (semaphorin 6C)
- SEMA6D (semaphorin 6D)
- NRG1 (neuregulin 1)
- PLXNA3 (plexin A3)
- DPP4 (dipeptidyl peptidase 4)

Further genes annotated to more specific terms (5):
RYK, NTN1, UNC5C, ROBO1, WNT5A
